Phenotype: prenatal lethality prior to heart atrial septation
Species: Mus musculus
Database: Mouse Genome Informatics, Mammalian Phenotype annotations of single-gene genotypes
Description: death prior to the completion of heart atrial septation (Mus: E14.5-15.5)
Identifier: MP:0013294
Parent terms: is a prenatal lethality
Child terms with annotated genes: embryonic lethality (2358); prenatal lethality prior to heart atrial septation, incomplete penetrance (414); prenatal lethality prior to heart atrial septation, complete penetrance (1688)
Further genes annotated only to more specific terms: 2269

Genes whose perturbation gives this phenotype (123):
- Dzip1l (DAZ interacting protein 1-like): Dzip1l<warpy>/Dzip1l<warpy> PMID:28530676
- Eng (endoglin): Eng<em1(IMPC)Mbp>/Eng<em1(IMPC)Mbp>
- Naa50 (N(alpha)-acetyltransferase 50, NatE catalytic subunit): Naa50<em1(IMPC)Mbp>/Naa50<em1(IMPC)Mbp>
- Sugp1 (SURP and G patch domain containing 1): Sugp1<em1(IMPC)Mbp>/Sugp1<em1(IMPC)Mbp>
- Xpo1 (exportin 1): Xpo1<em1(IMPC)Mbp>/Xpo1<em1(IMPC)Mbp>
- Zc3h4 (zinc finger CCCH-type containing 4): Zc3h4<em1(IMPC)Mbp>/Zc3h4<em1(IMPC)Mbp>
- Ino80c (INO80 complex subunit C): Ino80c<em1(IMPC)J>/Ino80c<em1(IMPC)J>
- Alg6 (ALG6 alpha-1,3-glucosyltransferase): Alg6<em1(IMPC)Tcp>/Alg6<em1(IMPC)Tcp>
- Pkmyt1 (protein kinase, membrane associated tyrosine/threonine 1): Pkmyt1<em1(IMPC)J>/Pkmyt1<em1(IMPC)J>
- Dhodh (dihydroorotate dehydrogenase): Dhodh<tm1b(EUCOMM)Wtsi>/Dhodh<tm1b(EUCOMM)Wtsi>
- Fgd5 (FYVE, RhoGEF and PH domain containing 5): Fgd5<em1(IMPC)Mbp>/Fgd5<em1(IMPC)Mbp>
- Rnf20 (ring finger protein 20): Rnf20<tm1.1(KOMP)Vlcg>/Rnf20<tm1.1(KOMP)Vlcg>
- Dync2i1 (dynein 2 intermediate chain 1): Dync2i1<em1(IMPC)Tcp>/Dync2i1<em1(IMPC)Tcp>
- Tedc1 (tubulin epsilon and delta complex 1): Tedc1<em1(IMPC)Tcp>/Tedc1<em1(IMPC)Tcp>
- Zfat (zinc finger and AT hook domain containing): Zfat<em1(IMPC)Ccpcz>/Zfat<em1(IMPC)Ccpcz>
- Mettl14 (methyltransferase 14, N6-adenosine-methyltransferase subunit): Mettl14<em1(IMPC)Tcp>/Mettl14<em1(IMPC)Tcp>
- Calu (calumenin): Calu<em1(IMPC)Tcp>/Calu<em1(IMPC)Tcp>
- Cpsf3 (cleavage and polyadenylation specificity factor 3): Cpsf3<tm1a(EUCOMM)Wtsi>/Cpsf3<tm1a(EUCOMM)Wtsi>; Cpsf3<tm1b(EUCOMM)Wtsi>/Cpsf3<tm1b(EUCOMM)Wtsi>
- Top2a (topoisomerase (DNA) II alpha): Top2a<em2(IMPC)Tcp>/Top2a<em2(IMPC)Tcp>
- Gne (glucosamine (UDP-N-acetyl)-2-epimerase/N-acetylmannosamine kinase): Gne<em1(IMPC)Mbp>/Gne<em1(IMPC)Mbp>
- Dennd4c (DENN domain containing 4C): Dennd4c<tm1b(EUCOMM)Wtsi>/Dennd4c<tm1b(EUCOMM)Wtsi>
- Smg5 (SMG5 nonsense mediated mRNA decay factor): Smg5<em1(IMPC)Mbp>/Smg5<em1(IMPC)Mbp>
- Kif3b (kinesin family member 3B): Kif3b<tm1b(EUCOMM)Wtsi>/Kif3b<tm1b(EUCOMM)Wtsi>
- Cdk12 (cyclin dependent kinase 12): Cdk12<em1(IMPC)Tcp>/Cdk12<em1(IMPC)Tcp>
- Traf7 (TNF receptor-associated factor 7): Traf7<em1(IMPC)Tcp>/Traf7<em1(IMPC)Tcp>
- Pigl (phosphatidylinositol glycan anchor biosynthesis, class L): Pigl<tm1b(KOMP)Wtsi>/Pigl<tm1b(KOMP)Wtsi>
- Mab21l2 (mab-21-like 2): Mab21l2<em1(IMPC)Mbp>/Mab21l2<em1(IMPC)Mbp>
- Xpo5 (exportin 5): Xpo5<em1(IMPC)Mbp>/Xpo5<em1(IMPC)Mbp>
- Shox2 (SHOX homeobox 2): Shox2<em1(IMPC)Bay>/Shox2<em1(IMPC)Bay>
- Atp5f1e (ATP synthase F1 subunit epsilon): Atp5f1e<tm1b(EUCOMM)Wtsi>/Atp5f1e<tm1b(EUCOMM)Wtsi>
- Pak1ip1 (PAK1 interacting protein 1): Pak1ip1<em1(IMPC)Tcp>/Pak1ip1<em1(IMPC)Tcp>
- Zc3h11a (zinc finger CCCH type containing 11A): Zc3h11a<em1(IMPC)Mbp>/Zc3h11a<em1(IMPC)Mbp>
- Septin11 (septin 11): Septin11<em1(IMPC)Tcp>/Septin11<em1(IMPC)Tcp>
- Ddi2 (DNA-damage inducible protein 2): Ddi2<tm1b(EUCOMM)Hmgu>/Ddi2<tm1b(EUCOMM)Hmgu>
- Rttn (rotatin): Rttn<em1(IMPC)Tcp>/Rttn<em1(IMPC)Tcp>
- Riok2 (RIO kinase 2): Riok2<tm1b(KOMP)Wtsi>/Riok2<tm1b(KOMP)Wtsi>
- Myh10 (myosin, heavy polypeptide 10, non-muscle): Myh10<em1(IMPC)J>/Myh10<em1(IMPC)J>
- Ube2f (ubiquitin-conjugating enzyme E2F (putative)): Ube2f<em1(IMPC)Mbp>/Ube2f<em1(IMPC)Mbp>
- Nufip1 (nuclear FMR1 interacting protein 1): Nufip1<em1(IMPC)Mbp>/Nufip1<em1(IMPC)Mbp>
- Tnnc1 (troponin C, cardiac/slow skeletal): Tnnc1<em1(IMPC)J>/Tnnc1<em1(IMPC)J>
- Gch1 (GTP cyclohydrolase 1): Gch1<em1Ypt>/Gch1<em1Ypt> PMID:30742839
- Denr (density-regulated protein): Denr<tm1b(KOMP)Wtsi>/Denr<tm1b(KOMP)Wtsi>
- Dennd1a (DENN domain containing 1A): Dennd1a<em1(IMPC)Mbp>/Dennd1a<em1(IMPC)Mbp>
- Tgds (TDP-glucose 4,6-dehydratase): Tgds<em1(IMPC)Mbp>/Tgds<em1(IMPC)Mbp>
- Nans (N-acetylneuraminic acid synthase (sialic acid synthase)): Nans<em1(IMPC)Tcp>/Nans<em1(IMPC)Tcp>
- Hdgfl1 (HDGF like 1): Hdgfl1<em1(IMPC)Tcp>/Hdgfl1<em1(IMPC)Tcp>
- Chmp6 (charged multivesicular body protein 6): Chmp6<tm1b(KOMP)Wtsi>/Chmp6<tm1b(KOMP)Wtsi>
- Dusp12 (dual specificity phosphatase 12): Dusp12<em1(IMPC)Mbp>/Dusp12<em1(IMPC)Mbp>
- Nsa2 (NSA2 ribosome biogenesis homolog): Nsa2<em1(IMPC)Mbp>/Nsa2<em1(IMPC)Mbp>
- Stk11ip (serine/threonine kinase 11 interacting protein): Stk11ip<em1(IMPC)J>/Stk11ip<em1(IMPC)J>
- Naa25 (N(alpha)-acetyltransferase 25, NatB auxiliary subunit): Naa25<em1(IMPC)Tcp>/Naa25<em1(IMPC)Tcp>
- Nubpl (nucleotide binding protein-like): Nubpl<tm1b(KOMP)Wtsi>/Nubpl<tm1b(KOMP)Wtsi>
- Ddx24 (DEAD box helicase 24): Ddx24<em1(IMPC)Mbp>/Ddx24<em1(IMPC)Mbp>
- Ubc (ubiquitin C): Ubc<em1(IMPC)Mbp>/Ubc<em1(IMPC)Mbp>
- Cacna1c (calcium channel, voltage-dependent, L type, alpha 1C subunit): Cacna1c<em1(IMPC)Mbp>/Cacna1c<em1(IMPC)Mbp>
- Tbx20 (T-box 20): Tbx20<em1(IMPC)Mbp>/Tbx20<em1(IMPC)Mbp>
- Dnajc8 (DnaJ heat shock protein family (Hsp40) member C8): Dnajc8<tm1b(KOMP)Wtsi>/Dnajc8<tm1b(KOMP)Wtsi>
- Sfmbt2 (Scm-like with four mbt domains 2): Sfmbt2<em1(IMPC)Mbp>/Sfmbt2<em1(IMPC)Mbp>
- Fam32a (family with sequence similarity 32, member A): Fam32a<em1(IMPC)Mbp>/Fam32a<em1(IMPC)Mbp>
- Paics (phosphoribosylaminoimidazole carboxylase, phosphoribosylaminoribosylaminoimidazole, succinocarboxamide synthetase): Paics<em1(IMPC)Mbp>/Paics<em1(IMPC)Mbp>
- Pdcd2 (programmed cell death 2): Pdcd2<tm1b(EUCOMM)Wtsi>/Pdcd2<tm1b(EUCOMM)Wtsi>
- Gapvd1 (GTPase activating protein and VPS9 domains 1): Gapvd1<em1(IMPC)Mbp>/Gapvd1<em1(IMPC)Mbp>
- Zc3h13 (zinc finger CCCH type containing 13): Zc3h13<em1(IMPC)J>/Zc3h13<em1(IMPC)J>
- Dhx33 (DEAH-box helicase 33): Dhx33<tm1b(KOMP)Wtsi>/Dhx33<tm1b(KOMP)Wtsi>
- Iars2 (isoleucine-tRNA synthetase 2, mitochondrial): Iars2<em1(IMPC)Tcp>/Iars2<em1(IMPC)Tcp>
- Orc1 (origin recognition complex, subunit 1): Orc1<tm1a(KOMP)Wtsi>/Orc1<tm1a(KOMP)Wtsi>
- Rnf31 (ring finger protein 31): Rnf31<tm1b(KOMP)Wtsi>/Rnf31<tm1b(KOMP)Wtsi>
- Ankmy2 (ankyrin repeat and MYND domain containing 2): Ankmy2<em1(IMPC)Bay>/Ankmy2<em1(IMPC)Bay>
- Ubtf (upstream binding transcription factor, RNA polymerase I): Ubtf<em1(IMPC)Mbp>/Ubtf<em1(IMPC)Mbp>
- Ttc7b (tetratricopeptide repeat domain 7B): Ttc7b<em1(IMPC)J>/Ttc7b<em1(IMPC)J>
- Cct5 (chaperonin containing TCP1 subunit 5): Cct5<em1(IMPC)Tcp>/Cct5<em1(IMPC)Tcp>
- Ctbp2 (C-terminal binding protein 2): Ctbp2<em1(IMPC)Bay>/Ctbp2<em1(IMPC)Bay>
- Mapkap1 (mitogen-activated protein kinase associated protein 1): Mapkap1<tm1b(EUCOMM)Wtsi>/Mapkap1<tm1b(EUCOMM)Wtsi>
- Atp1b1 (ATPase, Na+/K+ transporting, beta 1 polypeptide): Atp1b1<em1(IMPC)Mbp>/Atp1b1<em1(IMPC)Mbp>
- Mthfd2 (methylenetetrahydrofolate dehydrogenase (NAD+ dependent), methenyltetrahydrofolate cyclohydrolase): Mthfd2<tm1b(EUCOMM)Wtsi>/Mthfd2<tm1b(EUCOMM)Wtsi>
- St14 (suppression of tumorigenicity 14 (colon carcinoma)): St14<tm1.1(KOMP)Vlcg>/St14<tm1.1(KOMP)Vlcg>
- Ttbk2 (tau tubulin kinase 2): Ttbk2<em1(IMPC)J>/Ttbk2<em1(IMPC)J>
- Vps33a (VPS33A CORVET/HOPS core subunit): Vps33a<em2(IMPC)Tcp>/Vps33a<em2(IMPC)Tcp>
- Ddx6 (DEAD-box helicase 6): Ddx6<em1(IMPC)Mbp>/Ddx6<em1(IMPC)Mbp>
- Gpx3 (glutathione peroxidase 3): Gpx3<tm1b(KOMP)Wtsi>/Gpx3<tm1b(KOMP)Wtsi>
- Ctr9 (CTR9 homolog, Paf1/RNA polymerase II complex component): Ctr9<tm1b(EUCOMM)Wtsi>/Ctr9<tm1b(EUCOMM)Wtsi>
- Otulin (OTU deubiquitinase with linear linkage specificity): Otulin<em1(IMPC)Bay>/Otulin<em1(IMPC)Bay>
- Pdss1 (prenyl (solanesyl) diphosphate synthase, subunit 1): Pdss1<em1(IMPC)Mbp>/Pdss1<em1(IMPC)Mbp>
- Fitm2 (fat storage-inducing transmembrane protein 2): Fitm2<tm1.1(KOMP)Vlcg>/Fitm2<tm1.1(KOMP)Vlcg>
- Cox5b (cytochrome c oxidase subunit 5B): Cox5b<tm2b(EUCOMM)Hmgu>/Cox5b<tm2b(EUCOMM)Hmgu>
- Hyls1 (HYLS1, centriolar and ciliogenesis associated): Hyls1<em1(IMPC)Tcp>/Hyls1<em1(IMPC)Tcp>
- Vcan (versican): Vcan<em2(IMPC)Mbp>/Vcan<em2(IMPC)Mbp>
- Dpm1 (dolichyl-phosphate mannosyltransferase subunit 1, catalytic): Dpm1<tm1b(KOMP)Wtsi>/Dpm1<tm1b(KOMP)Wtsi>
- Cox20 (cytochrome c oxidase assembly protein 20): Cox20<em1(IMPC)Tcp>/Cox20<em1(IMPC)Tcp>
- Pcnp (PEST proteolytic signal containing nuclear protein): Pcnp<em1(IMPC)Mbp>/Pcnp<em1(IMPC)Mbp>
- Mtf1 (metal response element binding transcription factor 1): Mtf1<tm1b(KOMP)Wtsi>/Mtf1<tm1b(KOMP)Wtsi>
- Alad (aminolevulinate, delta-, dehydratase): Alad<em1(IMPC)Tcp>/Alad<em1(IMPC)Tcp>
- Erg (ETS transcription factor): Erg<em1(IMPC)Bay>/Erg<em1(IMPC)Bay>
- Rasa3 (RAS p21 protein activator 3): Rasa3<tm1b(KOMP)J>/Rasa3<tm1b(KOMP)J>
- Pam16 (presequence translocase-asssociated motor 16): Pam16<tm1b(EUCOMM)Wtsi>/Pam16<tm1b(EUCOMM)Wtsi>
- Fhod3 (formin homology 2 domain containing 3): Fhod3<em1(IMPC)Mbp>/Fhod3<em1(IMPC)Mbp>
- Dsp (desmoplakin): Dsp<em1(IMPC)Mbp>/Dsp<em1(IMPC)Mbp>
- Wdr59 (WD repeat domain 59): Wdr59<tm1b(EUCOMM)Wtsi>/Wdr59<tm1b(EUCOMM)Wtsi>
- Ndrg3 (N-myc downstream regulated gene 3): Ndrg3<em1(IMPC)Mbp>/Ndrg3<em1(IMPC)Mbp>
- Rbm22 (RNA binding motif protein 22): Rbm22<em1(IMPC)Mbp>/Rbm22<em1(IMPC)Mbp>
- Ufsp2 (UFM1-specific peptidase 2): Ufsp2<em1(IMPC)Mbp>/Ufsp2<em1(IMPC)Mbp>
- Wrap53 (WD repeat containing, antisense to Trp53): Wrap53<tm1b(EUCOMM)Wtsi>/Wrap53<tm1b(EUCOMM)Wtsi>
- Gars1 (glycyl-tRNA synthetase 1): Gars1<em1(IMPC)Tcp>/Gars1<em1(IMPC)Tcp>
- Atxn10 (ataxin 10): Atxn10<tm1b(KOMP)Wtsi>/Atxn10<tm1b(KOMP)Wtsi>
- Cwc22 (CWC22 spliceosome-associated protein): Cwc22<em1(IMPC)Mbp>/Cwc22<em1(IMPC)Mbp>
- Srpk1 (serine/arginine-rich protein specific kinase 1): Srpk1<tm1.1Xdfu>/Srpk1<tm1.1Xdfu> PMID:24703948
- Bdp1 (B double prime 1, subunit of RNA polymerase III transcription initiation factor IIIB): Bdp1<em1(IMPC)Tcp>/Bdp1<em1(IMPC)Tcp>
- Crispld2 (cysteine-rich secretory protein LCCL domain containing 2): Crispld2<tm1.1(KOMP)Vlcg>/Crispld2<tm1.1(KOMP)Vlcg>
- Togaram1 (TOG array regulator of axonemal microtubules 1): Togaram1<em1(IMPC)J>/Togaram1<em1(IMPC)J>
- Tlk2 (tousled-like kinase 2 (Arabidopsis)): Tlk2<em1(IMPC)Bay>/Tlk2<em1(IMPC)Bay>
- Got2 (glutamatic-oxaloacetic transaminase 2, mitochondrial): Got2<em1(IMPC)Mbp>/Got2<em1(IMPC)Mbp>
- Nelfa (negative elongation factor complex member A, Whsc2): Nelfa<em1(IMPC)Tcp>/Nelfa<em1(IMPC)Tcp>
- Polr1b (polymerase (RNA) I polypeptide B): Polr1b<em1(IMPC)Tcp>/Polr1b<em1(IMPC)Tcp>
- Cdan1 (codanin 1): Cdan1<tm1b(KOMP)Wtsi>/Cdan1<tm1b(KOMP)Wtsi>
- Rbbp4 (retinoblastoma binding protein 4, chromatin remodeling factor): Rbbp4<em1(IMPC)Mbp>/Rbbp4<em1(IMPC)Mbp>
- Mrps5 (mitochondrial ribosomal protein S5): Mrps5<tm1b(EUCOMM)Wtsi>/Mrps5<tm1b(EUCOMM)Wtsi>
- Morc2a (microrchidia 2A): Morc2a<tm1b(KOMP)Wtsi>/Morc2a<tm1b(KOMP)Wtsi>
- Brap (BRCA1 associated protein): Brap<em1(IMPC)Mbp>/Brap<em1(IMPC)Mbp>
- Pold3 (polymerase (DNA-directed), delta 3, accessory subunit): Pold3<tm1b(EUCOMM)Wtsi>/Pold3<tm1b(EUCOMM)Wtsi>
- Armc7 (armadillo repeat containing 7): Armc7<tm1.1(KOMP)Wtsi>/Armc7<tm1.1(KOMP)Wtsi>
- Trappc1 (trafficking protein particle complex 1): Trappc1<em1(IMPC)Mbp>/Trappc1<em1(IMPC)Mbp>
- Prpf39 (pre-mRNA processing factor 39): Prpf39<em1(IMPC)Tcp>/Prpf39<em1(IMPC)Tcp>
- Tulp3 (TUB like protein 3): Tulp3<tm1b(EUCOMM)Hmgu>/Tulp3<tm1b(EUCOMM)Hmgu> PMID:30799240
